OVOL1 (ovo like transcriptional repressor 1)
Homo sapiens, ChEA3 tissue library, other lower GI

Content: genes co-expressed with the factor in samples of this tissue

Co-expressed genes (300):
REP15, NKX2-2, CDX1, SULT1A4, TMEM238L, PDXDC1, SULT1A1, TRPM5, PRSS3, TLX1, TCP10L3, FLVCR2, SPNS3, PDZK1, ZBTB45P2, C3orf85, SEC16B, FUT4, RP11-903H12.5, MALL, BPHL, XKR7, CPT2, PCBP2, CAPN3,
SH3BP1, RP11-77K12.5, KDM8, GOLGA7B, RP5-875O13.7, GIMD1, RP11-96C23.11, HNRNPA1P33, MYH2, MROH3P, FBP2, CALR4P, NBPF7P, FOXD3, RP11-64D22.5, AP003419.11, ZBTB45P1, SULT1A3, PFN1P9, FIGNL2, PHB1P8, MYH1, KRT73, CDK5R2, DEFB131A,
RPS9P1, KRT89P, CPSF1P1, IFNWP19, GREP1, HTR3E, RP11-141C7.2, FAM25G, PDPK1, C5orf67, AC213203.1, BRI3BP, CHRM1, STRIP1, VPS11, TSPEAR, SKOR1, NBPF4, PRAC2, CALML3, CALM1, SNX18P2, BMS1P3, PTMAP4, CTXN2,
CYP4F23P, AC027682.1, ENPP7P2, NEURL4, ENPP7P7, MOXD2P, HNRNPA1P7, IGKJ2, ACTN3, RP11-440I14.4, RP11-1223D19.2, MGAM2, IMPA1P1, RP11-1036E20.7, RP11-481L19.2, CEACAM20, RP11-756A22.7, AKR1C8, HNRNPA1P9, LRRC77P, API5P2, NBPF1, RP11-250H24.2, RP11-481L19.3, ANTXRL,
TBC1D14, HNRNPA1P17, AC130709.1, HMGN2P47, CPLX3, SLC25A24P1, TRGV4, FAM27B, TRBV11-1, CA7, FAM187B2P, AP1B1P1, MYADML2, RPL23AP1, AC096579.13, CHRNB2, BMS1P7, UBE2L2, SIGLEC17P, ST3GAL1P1, AC025263.3, ZBTB32, RP11-141C7.5, NBPF6, RBMY2TP,
CRHBP, ANTXRLP1, ENPP7P4, RP11-586K12.13, RP11-69H7.2, TRGV3, CH17-478G19.2, PPP1R2P1, SLC6A21P, FOXC2, TRBV27, PDZK1P1, ENPP7P3, RP11-123K3.4, RP11-83J16.3, RP11-12A20.11, MS4A15, VENTXP6, AC010642.2, SLC37A4, RPL12P14, PFN1P4, AC073464.7, CDRT15P1, HCG22,
RP13-726E6.2, AP002884.2, PFN1P3, AC093724.2, GS1-600G8.4, RP11-343C2.9, NBPF5P, HSFY2, HCG27, RP11-505K9.4, RP11-15B24.3, FAM74A3, LILRP2, RP1-172N19.1, RP11-84A14.6, ADRB3, RP11-214K3.25, PKD1L3, OR8B1P, RBMY2EP, RP11-690I21.3, GPR79P, AC114737.3, PGAM2, OR56B4,
AC007228.8, CYP4F25P, IGKC, MT1CP, BMS1P21, RP11-157L3.6, RP11-885B4.2, TRGV1, DNMT3L, OR5BK1P, CDRT15, CAPN5, SLC25A24P2, CTC-250P20.2, HMGN2P28, RP11-403F21.4, NME2P1, RP11-100G15.12, TMEM247, RP11-508N22.9, CTD-2547E10.6, RP11-23J9.6, TRGV5, PRSS51, ATXN3L,
AL365273.1, RP5-1059H15.1, PVALEF, RP11-403I13.9, GLUD1P6, BTG1P1, MRPS6P2, FMO2, RP11-345F18.1, PINK1, XXBAC-BPG181B23.6, KCNJ10, XX-FW81066F1.2, BP-2171C21.2, SNX18P26, KRTAP5-2, OR10Y1P, PAGE5, OR8T1P, BRINP3, OR5BA1P, ABCB1, RP11-474N8.9, RP4-614O4.11, RP3-465N24.5,
NIPA2P1, HNRNPA1P62, RP11-433C9.3, F11, RP11-403I13.4, PTCHD3P1, AC090958.5, RP5-875O13.6, CTD-2134P3.2, RP11-274B21.12, LY6L, CCDC179, HMGN2P20, NPM1P43, ACKR5, NFATC3, SPTLC1P1, DEFB109B, MSH5-SAPCD1, RP11-402G3.5, PGBD4P3, DGAT2, UOX, SIGLEC6, AF011889.5,
RP11-741G21.1, RP11-495P10.9, RPL23AP18, FADS2B, RPL23AP51, NUTM2A, LMO7, RP11-50E11.2, RP11-392E22.5, RP5-937E21.8, MT1DP, RP11-303G3.6, IDSP1, AC005779.2, RP11-382B18.5, OR5BT1P, LGALS9B, CCDC196, CTC-479C5.6, RP11-478C6.2, PPP2R2D, HMGN2P27, SERPINA15P, FAM25A, TTC36,
SMIM31, RP11-529I21.2, ZNF705EP, OOSP1, SMIM2, LBX2, SULT1A2, HMGN2P35, TRBV11-3, PIK3R6, RPL7P60, RP11-23J9.3, RP11-1281K21.2, AC005838.2, R3HDML, AKR1C7P, FAM238A, RP11-454P7.3, ZNF839P1, RP11-236F9.2, CD99P1, CTD-2012B7.1, ALPP, RP13-210D15.9, CD101
